Relations of Homo sapiens KRT20 in MSigDB transcription factor motif sets, through Pathway Commons

KRT20 has its expression controlled by CDX2 [PMID 18845559]; GATA1; NR3C1; PGR; POU1F1.